absent cement gland
Xenopus laevis, Xenbase phenotype annotations

Absence of cement gland.

Identifier: XPO:0103273
Synonyms: missing cement gland

Genes whose perturbation gives this phenotype (10):
- htt.L (huntingtin L homeolog): morpholino injection PMID:26192473
- htt.S (huntingtin S homeolog): morpholino injection PMID:26192473
- pias4.L (protein inhibitor of activated STAT 4 L homeolog): mRNA injection PMID:15496439
- pias4.S (protein inhibitor of activated STAT 4 S homeolog): mRNA injection PMID:15496439
- smad2.L (SMAD family member 2 L homeolog): mRNA injection PMID:15496439
- smad2.S (SMAD family member 2 S homeolog): mRNA injection PMID:15496439
- tmem79.L (transmembrane protein 79 L homeolog): morpholino injection PMID:32924931
- tmem79.S (transmembrane protein 79 S homeolog): morpholino injection PMID:32924931
- wnt8a.L (Wnt family member 8A L homeolog): DNA injection PMID:38968117
- wnt8a.S (Wnt family member 8A S homeolog): DNA injection PMID:38968117
